Organism: Xenopus laevis
Source: Gene Ontology annotations
Aspect: molecular function
Evidence codes: IEA electronic annotation

Genes annotated directly (1):
- acyp1.S: enables, IEA

GO term: acylphosphatase activity
Catalysis of the reaction: an acyl phosphate + H2O = a carboxylate + phosphate.
Identifier: GO:0003998
Parent terms: is a pyrophosphatase activity
